Organism: Homo sapiens
Source: Probes & Drugs

Targets (41):
- ADRA1A (adrenoceptor alpha 1A): biochemical pActivity 8.01
- ADRA1B (adrenoceptor alpha 1B): biochemical pActivity 6.57
- ADRA1D (adrenoceptor alpha 1D): biochemical pActivity 8.3
- ADRA2A (adrenoceptor alpha 2A): biochemical pActivity 7.58
- ADRA2B (adrenoceptor alpha 2B): biochemical pActivity 6.88
- ADRA2C (adrenoceptor alpha 2C): biochemical pActivity 7.08
- CHRM1 (cholinergic receptor muscarinic 1): biochemical pActivity 4.78
- CYP1A2 (cytochrome P450 family 1 subfamily A member 2): biochemical pActivity 4.7
- CYP2D6 (cytochrome P450 family 2 subfamily D member 6 (gene/pseudogene)): biochemical pActivity 5.45
- CYP3A4 (cytochrome P450 family 3 subfamily A member 4): biochemical pActivity 5.1
- DRD1 (dopamine receptor D1): biochemical pActivity 6.12; cellular pActivity 5.95
- DRD2 (dopamine receptor D2): biochemical pActivity 6.7; cellular pActivity 6.73
- DRD3 (dopamine receptor D3): partial agonist; biochemical pActivity 9.0; cellular pActivity 8.8
- DRD4 (dopamine receptor D4): biochemical pActivity 7.08; cellular pActivity 7.31
- DRD5 (dopamine receptor D5): biochemical pActivity 5.68; cellular pActivity 5.91
- FFAR4 (free fatty acid receptor 4): cellular pActivity 5.83
- FTL (ferritin light chain): biochemical pActivity 4.7
- HIF1A (hypoxia inducible factor 1 subunit alpha): biochemical pActivity 5.4
- HRH1 (histamine receptor H1): biochemical pActivity 6.9
- HTR1A (5-hydroxytryptamine receptor 1A): biochemical pActivity 7.09
- HTR1B (5-hydroxytryptamine receptor 1B): biochemical pActivity 6.78
- HTR2A (5-hydroxytryptamine receptor 2A): biochemical pActivity 6.08
- HTR2B (5-hydroxytryptamine receptor 2B): biochemical pActivity 6.08
- HTR2C (5-hydroxytryptamine receptor 2C): biochemical pActivity 6.08
- HTR5A (5-hydroxytryptamine receptor 5A): biochemical pActivity 6.12
- HTR7 (5-hydroxytryptamine receptor 7): biochemical pActivity 7.53
- KMT2A (lysine methyltransferase 2A): biochemical pActivity 4.75
- LMNA (lamin A/C): biochemical pActivity 5.05
- MEN1 (menin 1): biochemical pActivity 4.75
- MTOR (mechanistic target of rapamycin kinase): cellular pActivity 4.68
- NFKB1 (nuclear factor kappa B subunit 1): biochemical pActivity 5.6
- OPRM1 (opioid receptor mu 1): biochemical pActivity 6.6
- PMP22 (peripheral myelin protein 22): biochemical pActivity 4.42
- SIGMAR1 (sigma receptor chaperone 1): biochemical pActivity 6.59
- SLC6A2 (solute carrier family 6 member 2): biochemical pActivity 5.78
- SLC6A3 (solute carrier family 6 member 3): biochemical pActivity 6.13
- SLC6A4 (solute carrier family 6 member 4): biochemical pActivity 6.52
- THPO (thrombopoietin): biochemical pActivity 4.9
- TMEM97 (transmembrane protein 97): biochemical pActivity 6.95
- TP53 (tumor protein p53): biochemical pActivity 5.0
- TSPO (translocator protein): biochemical pActivity 5.93

Compound: BP 897
